GO term: antibiotic biosynthetic process
Species: Pseudomonas aeruginosa PAO1
Database: Gene Ontology annotations
Description: The chemical reactions and pathways resulting in the formation of an antibiotic, a substance produced by or derived from certain fungi, bacteria, and other organisms, that can destroy or inhibit the growth of other microorganisms.
Identifier: GO:0017000
Synonyms: antibiotic anabolism; antibiotic biosynthesis; antibiotic formation; antibiotic synthesis
Parent terms: is a biosynthetic process; is a antibiotic metabolic process
Child terms with annotated genes: phenazine biosynthetic process (14); peptide antibiotic biosynthetic process (1); macrolide biosynthetic process (5)
Aspect: biological process
Evidence codes: IBA biological aspect of ancestor; IEA electronic annotation

Genes annotated directly (2):
- PA3507 (short-chain dehydrogenase): involved in, IBA
- PA5149 (hypothetical protein): involved in, IBA

Genes annotated directly: involved in, IEA (9):
- PA1893 (hypothetical protein)
- phzB1 (phenazine biosynthesis protein)
- phzA1 (phenazine biosynthesis protein)
- pvdQ (acyl-homoserine lactone acylase PvdQ)
- phzB2 (phenazine biosynthesis protein PhzB)
- PA4178 (hypothetical protein)
- PA0305 (hypothetical protein)
- phzA2 (phenazine biosynthesis protein PhzA)
- quiP (acyl-homoserine lactone acylase QuiP)

Further genes annotated to more specific terms (16):
ambB, PA1221, PA2843, PA4198, pcpS, phnA, phnB, phzC1, phzD1, phzD2, phzE1, phzF1, phzG1, phzG2, pvdJ, rhlB
